# hyperosmotic stress resistance: increased (potassium chloride)

Organism: Saccharomyces cerevisiae S288C
Source: Saccharomyces Genome Database phenotype annotations

Genes whose perturbation gives this phenotype (1):
- SIW14 (putative tyrosine protein phosphatase SIW14): null, classical genetics, mid-log phase, 3-fold increase in survival relative to wt PMID:31848224; null, classical genetics, post-diauxic shift, 1.5-fold increase in survival relative to wt PMID:31848224

Parent terms: is a hyperosmotic stress resistance: increased
